Organism: Arabidopsis thaliana
Source: Gene Ontology annotations
Aspect: molecular function
Evidence codes: IEA electronic annotation; IGI genetic interaction

Genes annotated directly (1):
- RSW3 (Glycosyl hydrolases family 31 protein): enables, IGI with SGD:S000000433 PMID:18972207; IEA

GO term: glucan 1,3-alpha-glucosidase activity
Catalysis of the hydrolysis of terminal (1->3)-alpha-D-glucosidic links in 1,3-alpha-D-glucans.
Identifier: GO:0033919
Parent terms: is a alpha-glucosidase activity
